Organism: Macaca mulatta
Source: Gene Ontology annotations
Aspect: cellular component
Evidence codes: IBA biological aspect of ancestor; IEA electronic annotation

Genes annotated directly (1):
- SNAP25 (synaptosome associated protein 25): part of, IEA; IBA

GO term: synaptobrevin 2-SNAP-25-syntaxin-1a-complexin I complex
A SNARE complex that contains synaptobrevin 2 (VAMP2), SNAP-25, syntaxin 1a, and complexin I (or orthologs thereof).
Identifier: GO:0070032
Parent terms: is a SNARE complex
